selenocysteine lyase activity
Caenorhabditis elegans, Gene Ontology annotations

Catalysis of the reaction: L-selenocysteine + reduced acceptor = hydrogen selenide + L-alanine + acceptor.

Identifier: GO:0009000
Parent terms: is a carbon-sulfur lyase activity
Aspect: molecular function
Evidence codes: IEA electronic annotation

Genes annotated directly (1):
- scly-1 (Selenocysteine lyase): enables, IEA
